# meiotic heteroduplex formation

Organism: Saccharomyces cerevisiae S288C
Source: Gene Ontology annotations
Aspect: biological process
Evidence codes: IMP mutant phenotype

During meiosis, the formation of a stable duplex DNA that contains one strand from each of the two recombining DNA molecules.

Genes annotated directly (1):
- MLH1 (mismatch repair ATPase MLH1): involved in, IMP PMID:15654114

Identifier: GO:0000713
Parent terms: is a meiosis I cell cycle process; part of DNA recombination
